Compounds and their targets, Probes & Drugs
Organism: Homo sapiens

PD190900: SCN9A (biochemical pActivity 5.95)
PD191282: SCN9A (biochemical pActivity 5.95)
PD191499: SCN9A (biochemical pActivity 5.95)
PD191502: SCN9A (biochemical pActivity 5.95)
PD189396: SCN9A (biochemical pActivity 5.96)
PD190752: SCN9A (biochemical pActivity 5.96)
PD190753: SCN9A (biochemical pActivity 5.96)
PD190899: SCN9A (biochemical pActivity 5.96)
PD191164: SCN9A (biochemical pActivity 5.96)
PD191165: SCN9A (biochemical pActivity 5.96)
PD191388: SCN9A (biochemical pActivity 5.96)
PD190103: SCN9A (biochemical pActivity 5.96; cellular pActivity 5.96)
PD192268: SCN9A (biochemical pActivity 5.96; cellular pActivity 5.96)
PD192294: SCN9A (biochemical pActivity 5.96; cellular pActivity 5.96)
PD192365: SCN9A (biochemical pActivity 5.96; cellular pActivity 5.96)
PD192396: SCN9A (biochemical pActivity 5.96; cellular pActivity 5.96)
PD191847: SCN9A (biochemical pActivity 5.96; cellular pActivity 5.96); SCN5A (biochemical pActivity 4.64; cellular pActivity 4.64); SCN10A (biochemical pActivity 5.61)
PD190898: SCN9A (biochemical pActivity 5.97)
PD191754: SCN9A (biochemical pActivity 5.97; cellular pActivity 5.97)
PD191163: SCN9A (biochemical pActivity 5.98)
PD191387: SCN9A (biochemical pActivity 5.98)
PD189053: SCN9A (biochemical pActivity 5.98; cellular pActivity 5.98)
PD191763: SCN9A (biochemical pActivity 5.98; cellular pActivity 5.98)
PD191785: SCN9A (biochemical pActivity 5.98; cellular pActivity 5.98)
PD191940: SCN9A (biochemical pActivity 5.98; cellular pActivity 5.98); SCN5A (biochemical pActivity 6.0; cellular pActivity 6.0)
PD190646: SCN9A (biochemical pActivity 5.99)
PD190751: SCN9A (biochemical pActivity 5.99)
PD189663: SCN9A (biochemical pActivity 5.99); NTRK1 (biochemical pActivity 7.48)
PD191757: SCN9A (biochemical pActivity 5.99; cellular pActivity 5.99)
PD190237: SCN9A (biochemical pActivity 5.9; cellular pActivity 5.9); KCNH2 (cellular pActivity 5.4)
PD189709: SCN9A (biochemical pActivity 5.9; cellular pActivity 5.9); SCN5A (biochemical pActivity 4.92; cellular pActivity 4.92); KCNH2 (cellular pActivity 4.64)
PD189375: SCN9A (biochemical pActivity 5.9; cellular pActivity 5.9); SCN5A (biochemical pActivity 5.5; cellular pActivity 5.5)
PD190213: SCN9A (biochemical pActivity 5.9; cellular pActivity 5.9); SCN5A (biochemical pActivity 5.92; cellular pActivity 5.92)
PD190534: SCN9A (biochemical pActivity 6.0)
PD190535: SCN9A (biochemical pActivity 6.0)
PD190536: SCN9A (biochemical pActivity 6.0)
PD190643: SCN9A (biochemical pActivity 6.0)
PD190644: SCN9A (biochemical pActivity 6.0)
PD190645: SCN9A (biochemical pActivity 6.0)
PD190650: SCN9A (biochemical pActivity 6.0)
